Organism: Xenopus tropicalis
Source: Alliance of Genome Resources disease annotations
Evidence codes: IEA electronic annotation

Associated genes (1):
- pex13 (peroxisomal biogenesis factor 13): implicated via orthology, IEA based on PEX13 (Hsa), Pex13 (Dme)

Disease: peroxisome biogenesis disorder 11A
A Zellweger syndrome that has material basis in homozygous mutation in the PEX13 gene on chromosome 2p15.
Identifier: DOID:0080485
Synonyms: PBD11A; peroxisome biogenesis disorder 11A (Zellweger)
Parent terms: is a peroxisomal biogenesis disorder; is a Zellweger syndrome
